TG(18:0/20:3n6/16:1(9Z))
Homo sapiens, Harmonizome dataset HMDB Metabolites of Enzymes

Link: http://www.hmdb.ca/metabolites/HMDB45159
Set type: metabolite
Association: protein-metabolite associations by manual literature curation
Measurement: association by literature curation

Genes (34):
DGAT2 PNLIP LIPC CD36 APOE CPT1B CEL PNLIPRP2 CES1 SLC27A1 APOB LPL PLB1 MTTP MGLL LIPG CETP LIPA APOA1 P4HB DGAT1 PNPLA4 MOGAT2 APOA5 PNPLA3
CPT2 APOC3 CPT1A APOA4 MOGAT3 LIPE LIPF MOGAT1 PNLIPRP1
